Organism: Mus musculus (genes given as human orthologs)
Source: Harmonizome dataset MPO Gene-Phenotype Associations
Set type: phenotype
Association: gene-phenotype associations from phenotyping studies of knockout mice
Measurement: association by various assays depending on phenotype

Genes (62):
NR0B2, IRS2, AR, ZBTB16, PLEKHA1, LHB, GPRC6A, CGA, CDKN2C, NR5A2, NPY2R, FKBP4, PDE8A, CDKN1B, CYP17A1, WWOX, AKT2, CSF1, NCOA1, OTX1, LHX9, TMPRSS2, VIP, ESR1, CYP19A1,
PROKR2, CUX1, IFITM1, POR, SAFB, LIN28A, SRGAP3, SRY, LEP, SGPL1, DDR2, PSAP, HMGN3, FSHR, NHLH2, NR3C1, AVPR1B, GNRHR, DHH, LRP2, GHR, BGLAP, PEPD, EGR1, NPR1,
CHST8, LHCGR, NR1H3, KISS1, ADRA1B, NR5A1, KISS1R, NPEPPS, MAGEL2, ACSBG1, TIMP1, PYY

Set: abnormal testosterone level
An anomalous concentration of testosterone in the blood. (Human Phenotype Ontology, HP_0030087)
Link: http://www.informatics.jax.org/searches/Phat.cgi?id=MP:0011385
